# CLN8

Organism: Homo sapiens
Source: miEAA, miRTarBase mature

microRNAs (94):
- hsa-miR-10a-5p
- hsa-miR-10b-5p
- hsa-miR-1228-3p
- hsa-miR-1247-3p
- hsa-miR-1255b-2-3p
- hsa-miR-1323
- hsa-miR-183-3p
- hsa-miR-183-5p
- hsa-miR-18a-5p
- hsa-miR-18b-5p
- hsa-miR-1911-3p
- hsa-miR-193b-5p
- hsa-miR-197-3p
- hsa-miR-24-3p
- hsa-miR-25-3p
- hsa-miR-297
- hsa-miR-302f
- hsa-miR-3064-3p
- hsa-miR-3074-3p
- hsa-miR-3157-5p
- hsa-miR-3170
- hsa-miR-32-5p
- hsa-miR-339-5p
- hsa-miR-342-3p
- hsa-miR-34a-3p
- hsa-miR-3613-3p
- hsa-miR-3616-5p
- hsa-miR-363-3p
- hsa-miR-367-3p
- hsa-miR-3686
- hsa-miR-3689d
- hsa-miR-377-3p
- hsa-miR-377-5p
- hsa-miR-411-5p
- hsa-miR-4284
- hsa-miR-4421
- hsa-miR-4452
- hsa-miR-4537
- hsa-miR-455-3p
- hsa-miR-4684-5p
- hsa-miR-4691-3p
- hsa-miR-4696
- hsa-miR-4715-3p
- hsa-miR-4735-3p
- hsa-miR-4742-3p
- hsa-miR-4778-5p
- hsa-miR-4795-5p
- hsa-miR-484
- hsa-miR-511-5p
- hsa-miR-548ae-3p
- hsa-miR-548ah-3p
- hsa-miR-548aj-3p
- hsa-miR-548am-3p
- hsa-miR-548aq-3p
- hsa-miR-548c-3p
- hsa-miR-548j-3p
- hsa-miR-548o-3p
- hsa-miR-548x-3p
- hsa-miR-5582-3p
- hsa-miR-567
- hsa-miR-5699-3p
- hsa-miR-573
- hsa-miR-590-3p
- hsa-miR-593-3p
- hsa-miR-601
- hsa-miR-607
- hsa-miR-6083
- hsa-miR-6086
- hsa-miR-6134
- hsa-miR-636
- hsa-miR-6499-3p
- hsa-miR-6508-5p
- hsa-miR-6516-5p
- hsa-miR-654-3p
- hsa-miR-6732-3p
- hsa-miR-6781-5p
- hsa-miR-6799-5p
- hsa-miR-6818-3p
- hsa-miR-6830-3p
- hsa-miR-6832-5p
- hsa-miR-6844
- hsa-miR-6851-5p
- hsa-miR-6855-5p
- hsa-miR-6880-5p
- hsa-miR-6890-3p
- hsa-miR-6890-5p
- hsa-miR-6895-3p
- hsa-miR-7847-3p
- hsa-miR-8067
- hsa-miR-8070
- hsa-miR-8485
- hsa-miR-92a-3p
- hsa-miR-92b-3p
- hsa-miR-93-5p
